Organism: Homo sapiens
Source: DGIdb

Targets (6):
- ADRB1 (adrenoceptor beta 1): TdgClinicalTrial
- CACNA2D2 (calcium voltage-gated channel auxiliary subunit alpha2delta 2): TdgClinicalTrial
- CALCA (calcitonin related polypeptide alpha): TTD
- KCNH2 (potassium voltage-gated channel subfamily H member 2): TdgClinicalTrial
- SLC25A20 (solute carrier family 25 member 20): TTD
- XK (X-linked Kx blood group antigen, Kell and VPS13A binding protein): TTD

Compound: BUDIODARONE
